GO term: epithelial cilium movement involved in determination of left/right asymmetry
Species: Gallus gallus
Database: Gene Ontology annotations
Description: The movement of cilia of epithelial cells of the Left Right Organizer (LRO), also referred to as the node in mouse or the Kupffer's vesicle in zebrafish, resulting in the leftward fluid flow across the LRO and generation or transport of a signal which determines asymmetry in an organism's body plan with respect to the left and right halves.
Identifier: GO:0060287
Synonyms: cilium movement involved in determinationof L/R asymmetry
Parent terms: is a epithelial cilium movement involved in extracellular fluid movement; part of determination of left/right symmetry
Aspect: biological process
Evidence codes: IBA biological aspect of ancestor; IEA electronic annotation

Genes annotated directly (4):
- CCDC39 (coiled-coil domain containing 39): involved in, IBA; IEA
- CCDC40 (coiled-coil domain containing 40): involved in, IBA; IEA
- LRRC6 (leucine rich repeat containing 6): involved in, IEA
- OFD1 (OFD1, centriole and centriolar satellite protein): involved in, IBA; IEA
